# Ac-DEVD-CHO

Organism: Homo sapiens
Source: Probes & Drugs

Targets (5):
- CASP3 (caspase 3): inhibitor; covalent; biochemical pActivity 9.8
- CASP10 (caspase 10): biochemical pActivity 7.92
- CASP7 (caspase 7): inhibitor; covalent; biochemical pActivity 7.22
- CASP1 (caspase 1): biochemical pActivity 6.72; cellular pActivity 4.16
- CASP8 (caspase 8): inhibitor; covalent; biochemical pActivity 6.89
